normal duration of mitotic prophase
Schizosaccharomyces pombe, PomBase single-locus phenotype annotations

A cell cycle phenotype in which the duration of prophase of mitosis normal (i.e. indistinguishable from wild type).

Identifier: FYPO:0006257
Synonyms: normal duration of mitotic prophase during vegetative growth; normal duration of prophase during mitotic cell cycle; normal duration of prophase of mitosis
Parent terms: is a normal mitotic cell cycle phase

Genes whose perturbation gives this phenotype (3):
- mad2 (mitotic spindle checkpoint protein Mad2): mad2delta (deletion, microscopy) PMID:28455357
- cbf11 (DNA-binding transcription factor, CBF1/Su(H)/LAG-1 family Cbf11): cbf11delta (deletion, microscopy) PMID:38780300
- dcn1 (neddylation protein Dcn1): dcn1delta (deletion, microscopy) PMID:28455357
